partial androgen insensitivity syndrome
Danio rerio, Alliance of Genome Resources disease annotations

An androgen insensitivity syndrome that is characterized by a 46,XY karyotype and testes that produce age-appropriate androgen levels but have undermasculinized external genitalia due to defects in androgen action.

Identifier: DOID:0080776
Synonyms: ANDROGEN INSENSITIVITY, PARTIAL, WITH OR WITHOUT BREAST CANCER; FAMILIAL INCOMPLETE MALE PSEUDOHERMAPHRODITISM, TYPE 1; PAIS; partial androgen insensitivities; Partial Androgen Insensitivity; Partial Androgen-Insensitivity Syndromes
Parent terms: is a X-linked recessive disease; is a androgen insensitivity syndrome
Evidence codes: IEA electronic annotation

Associated genes (1):
- ar (androgen receptor): implicated via orthology, IEA based on AR (Hsa)
